positive regulation of amyloid-beta formation
Homo sapiens, Harmonizome dataset GO Biological Process Annotations 2023

Any process that activates or increases the frequency, rate or extent of beta-amyloid formation. (Gene Ontology, GO_1902004)

Link: http://amigo.geneontology.org/amigo/term/GO_1902004
Set type: biological process
Association: gene-biological process associations from curated gene annotations
Measurement: association by literature curation

Genes (18):
- IFNGR1 (interferon gamma receptor 1)
- ABCA2 (ATP binding cassette subfamily A member 2)
- ROCK2 (Rho associated coiled-coil containing protein kinase 2)
- LRRTM3 (leucine rich repeat transmembrane neuronal 3)
- RELA (RELA proto-oncogene, NF-kB subunit)
- EPHA4 (EPH receptor A4)
- IFNG (interferon gamma)
- ABCG1 (ATP binding cassette subfamily G member 1)
- TNF (tumor necrosis factor)
- PSG1 (pregnancy specific beta-1-glycoprotein 1)
- GSAP (gamma-secretase activating protein)
- SLC2A13 (solute carrier family 2 member 13)
- PICALM (phosphatidylinositol binding clathrin assembly protein)
- CHRNA7 (cholinergic receptor nicotinic alpha 7 subunit)
- GSK3A (glycogen synthase kinase 3 alpha)
- EFNA1 (ephrin A1)
- CASP3 (caspase 3)
- CLU (clusterin)
